ovary epithelial cancer
Saccharomyces cerevisiae S288C, Alliance of Genome Resources disease annotations

An ovarian cancer that is derives from ovarian surface epithelium.

Identifier: DOID:2152
Synonyms: epithelial tumor of ovary; malignant epithelial tumor of ovary; ovarian epithelial cancer; ovarian surface epithelial-stromal tumor
Parent terms: is a ovarian cancer; is a carcinoma; is a Glandular and Epithelial Neoplasms
Child terms with annotated genes: malignant ovarian surface epithelial-stromal neoplasm (17)
Evidence codes: IEA electronic annotation; ISS sequence or structural similarity

Associated genes (14):
- YNK1 (nucleoside diphosphate kinase): implicated via orthology, IEA based on NME1 (Hsa)
- CLB1 (B-type cyclin CLB1): marker via orthology, IEA based on CCNB1 (Hsa)
- GTT2 (glutathione transferase GTT2): implicated via orthology, IEA based on GSTT1 (Hsa)
- CLB4 (B-type cyclin CLB4): marker via orthology, IEA based on CCNB1 (Hsa)
- CDC5 (polo kinase CDC5): marker via orthology, IEA based on PLK1 (Hsa), PLK3 (Hsa)
- SRV2 (adenylate cyclase-binding protein): implicated, ISS based on CAP1 (Hsa) PMID:25652936
- IPL1 (aurora kinase): marker via orthology, IEA based on AURKA (Hsa)
- RAD3 (TFIIH/NER complex ATP-dependent 5'-3' DNA helicase subunit RAD3): implicated via orthology, IEA based on ERCC2 (Hsa)
- CLB5 (B-type cyclin CLB5): marker via orthology, IEA based on CCNB1 (Hsa)
- CLB2 (B-type cyclin CLB2): marker via orthology, IEA based on CCNB1 (Hsa)
- RAD10 (DNA repair protein RAD10): implicated via orthology, IEA based on ERCC1 (Hsa)
- CLB6 (B-type cyclin CLB6): marker via orthology, IEA based on CCNB1 (Hsa)
- CLB3 (B-type cyclin CLB3): marker via orthology, IEA based on CCNB1 (Hsa)
- RAD51 (recombinase RAD51): implicated via orthology, IEA based on RAD51 (Hsa)

Further genes annotated to more specific terms (16):
SKM1, HOS2, PBS2, CLA4, RAS2, STE20, STE7, TEP1, BI2, SCH9, PKC1, BI3, BI4, COB, RHO1, RAS1
